BCL3
Homo sapiens, miEAA, miRTarBase mature

microRNAs (36):
- hsa-miR-7109-5p
- hsa-miR-6754-3p
- hsa-miR-4671-5p
- hsa-miR-4647
- hsa-miR-6772-5p
- hsa-miR-3934-3p
- hsa-miR-3936
- hsa-miR-759
- hsa-miR-6752-5p
- hsa-miR-6747-5p
- hsa-miR-19b-3p
- hsa-miR-19a-3p
- hsa-miR-4662b
- hsa-miR-6732-5p
- hsa-miR-3115
- hsa-miR-486-3p
- hsa-miR-125b-5p
- hsa-miR-133a-3p
- hsa-miR-4281
- hsa-miR-6885-5p
- hsa-miR-5586-3p
- hsa-miR-4666b
- hsa-miR-3132
- hsa-miR-412-3p
- hsa-miR-6887-5p
- hsa-miR-7110-5p
- hsa-miR-26b-5p
- hsa-miR-7161-3p
- hsa-miR-6837-3p
- hsa-miR-5197-3p
- hsa-miR-197-5p
- hsa-miR-6842-5p
- hsa-miR-6795-5p
- hsa-miR-328-5p
- hsa-miR-4426
- hsa-miR-1229-5p
